GOBP_REGULATION_OF_EXCITATORY_SYNAPSE_ASSEMBLY
Homo sapiens, MSigDB 2026.2.Hs, GO biological process

regulation of excitatory synapse assembly

Exact source: GO:1904889

Members (24):
- LATS1 (large tumor suppressor kinase 1)
- GRID2 (glutamate ionotropic receptor delta type subunit 2)
- ABI3 (ABI family member 3)
- DLG4 (discs large MAGUK scaffold protein 4)
- LRRC4C (leucine rich repeat containing 4C)
- LRRC4B (leucine rich repeat containing 4B)
- LRRTM2 (leucine rich repeat transmembrane neuronal 2)
- PRICKLE1 (prickle planar cell polarity protein 1)
- IL1RAP (interleukin 1 receptor accessory protein)
- CASKIN1 (CASK interacting protein 1)
- CRIPT (CXXC repeat containing interactor of PDZ3 domain)
- CLSTN3 (calsyntenin 3)
- LRFN1 (leucine rich repeat and fibronectin type III domain containing 1)
- PTPRS (protein tyrosine phosphatase receptor type S)
- IQSEC2 (IQ motif and Sec7 domain ArfGEF 2)
- PTPN13 (protein tyrosine phosphatase non-receptor type 13)
- CDKL5 (cyclin dependent kinase like 5)
- LRFN4 (leucine rich repeat and fibronectin type III domain containing 4)
- PRICKLE2 (prickle planar cell polarity protein 2)
- VSTM5 (V-set and transmembrane domain containing 5)
- CBLN1 (cerebellin 1 precursor)
- PTK2B (protein tyrosine kinase 2 beta)
- SEMA4A (semaphorin 4A)
- WNT7A (Wnt family member 7A)
